Organism: Homo sapiens
Source: miEAA, TAM Function precursor

microRNAs (8):
- hsa-mir-148a
- hsa-mir-125b-2
- hsa-mir-183
- hsa-mir-125b-1
- hsa-mir-223
- hsa-mir-101-1
- hsa-mir-101-2
- hsa-mir-34a

microRNA set: Plasma Cell Differentiation
